Curated Gene Ontology annotations of one organism
Evidence codes: ISS sequence or structural similarity

host cell nucleus (cellular component, GO:0042025)
- P0C567 (Small t antigen): located in, ISS
- P12905 (Large T antigen): located in, ISS
- P12907 (Major capsid protein VP1): located in, ISS

3'-5' DNA helicase activity (molecular function, GO:0043138)
- P12905: enables, ISS

ATP hydrolysis activity (molecular function, GO:0016887)
- P12905: enables, ISS

Organism: Mouse polyomavirus (strain Crawford small-plaque)
